GO term: glucan endo-1,6-beta-glucosidase activity
Species: Candida dubliniensis CD36
Database: Gene Ontology annotations
Description: Catalysis of the random hydrolysis of (1->6) linkages in (1->6)-beta-D-glucans.
Identifier: GO:0046557
Synonyms: endo-(1,6)-beta-D-glucanase activity
Parent terms: is a beta-glucosidase activity
Aspect: molecular function
Evidence codes: IEA electronic annotation

Genes annotated directly (2):
- CD36_13040 (17-beta-hydroxysteroid dehydrogenase-like protein): enables, IEA
- XOG1 (glucan 1,3-beta-glucosidase): enables, IEA
